# glucuronosyl-N-acetylgalactosaminyl-proteoglycan 4-beta-N-acetylgalactosaminyltransferase activity

Organism: Macaca mulatta
Source: Gene Ontology annotations
Aspect: molecular function
Evidence codes: IBA biological aspect of ancestor; IEA electronic annotation

Catalysis of the reaction: D-glucuronyl-N-acetyl-1,3-beta-D-galactosaminylproteoglycan + UDP-N-acetylgalactosamine = N-acetyl-D-galactosaminyl-1,4-beta-D-glucuronyl-N-acetyl-1,3-beta-D-galactosaminylproteoglycan + UDP.

Genes annotated directly (4):
- CSGALNACT1 (chondroitin sulfate N-acetylgalactosaminyltransferase 1): enables, IBA; IEA
- CSGALNACT2 (chondroitin sulfate N-acetylgalactosaminyltransferase 2): enables, IBA; IEA
- CHSY1 (chondroitin sulfate synthase 1): enables, IEA; IBA
- CHSY3 (chondroitin sulfate synthase 3): enables, IBA; IEA

Shown not to apply (2):
- CHPF (chondroitin polymerizing factor): enables, IBA
- CHPF2 (chondroitin polymerizing factor 2): enables, IBA

Identifier: GO:0047238
Synonyms: glucuronyl-N-acetylgalactosaminylproteoglycan 4-beta-N-acetylgalactosaminyltransferase activity; glucuronyl-N-acetylgalactosaminylproteoglycan beta-1,4-N-acetylgalactosaminyltransferase activity; N-acetylgalactosaminyltransferase II activity
Parent terms: is a acetylgalactosaminyltransferase activity
